# negative regulation of intrinsic apoptotic signaling pathway

Organism: Bos taurus
Source: Gene Ontology annotations
Aspect: biological process
Evidence codes: IBA biological aspect of ancestor; IEA electronic annotation; ISS sequence or structural similarity

Any process that stops, prevents or reduces the frequency, rate or extent of intrinsic apoptotic signaling pathway.

Genes annotated directly (5):
- G2E3 (G2/M-phase specific E3 ubiquitin protein ligase): involved in, IBA
- NOL3 (nucleolar protein 3): involved in, IBA
- PPIF (peptidylprolyl isomerase F): involved in, ISS
- SRC (SRC proto-oncogene, non-receptor tyrosine kinase): involved in, IBA; IEA
- URI1 (URI1 prefoldin like chaperone): involved in, IBA; IEA; ISS

Genes annotated directly: involved in, IEA (5):
- MMP9 (matrix metallopeptidase 9)
- HYOU1 (hypoxia up-regulated 1)
- AKT1 (AKT serine/threonine kinase 1)
- NOC2L (NOC2 like nucleolar associated transcriptional repressor)
- PLAUR (plasminogen activator, urokinase receptor)

Further genes annotated to more specific terms (35):
- PPIA (peptidylprolyl isomerase A)
- CD44 (CD44 molecule)
- MAPK7 (mitogen-activated protein kinase 7)
- EPO (erythropoietin)
- DDIAS (DNA damage induced apoptosis suppressor)
- KDM1A (lysine demethylase 1A)
- PPEF1 (protein phosphatase with EF-hand domain 1)
- PRKN (parkin RBR E3 ubiquitin protein ligase)
- SNAI2 (snail family transcriptional repressor 2)
- HIF1A (hypoxia inducible factor 1 subunit alpha)
- HSPB1 (heat shock protein family B (small) member 1)
- SIRT1 (sirtuin 1)
- WNT1 (Wnt family member 1)
- CDKN2D (cyclin dependent kinase inhibitor 2D)
- TMEM161A (transmembrane protein 161A)
- WFS1 (wolframin ER transmembrane glycoprotein)
- CD74 (CD74 molecule)
- LRRK2 (leucine rich repeat kinase 2)
- ZNF385A (zinc finger protein 385A)
- NME5 (NME/NM23 family member 5)
- SYVN1 (synoviolin 1)
- PTPN1 (protein tyrosine phosphatase non-receptor type 1)
- IL10 (interleukin 10)
- MDM2 (MDM2 proto-oncogene)
- MARCHF7 (membrane associated ring-CH-type finger 7)
- PYCR1 (pyrroline-5-carboxylate reductase 1)
- CLU (clusterin)
- PARK7 (Parkinsonism associated deglycase)
- BAG5 (BAG cochaperone 5)
- NFE2L2 (NFE2 like bZIP transcription factor 2)
- ATAD5 (ATPase family AAA domain containing 5)
- TRIM32 (tripartite motif containing 32)
- PTGS2 (prostaglandin-endoperoxide synthase 2)
- CREB3 (cAMP responsive element binding protein 3)
- SNAI1 (snail family transcriptional repressor 1)

Identifier: GO:2001243
Synonyms: negative regulation of intrinsic apoptotic pathway; negative regulation of intrinsic apoptotic signalling pathway; negative regulation of mitochondrial-mediated apoptotic pathway
Parent terms: is a negative regulation of intracellular signal transduction; is a negative regulation of apoptotic signaling pathway; is a regulation of intrinsic apoptotic signaling pathway
Regulates: negatively regulates intrinsic apoptotic signaling pathway
Child terms with annotated genes: negative regulation of oxidative stress-induced intrinsic apoptotic signaling pathway (15); negative regulation of intrinsic apoptotic signaling pathway in response to osmotic stress (2); negative regulation of intrinsic apoptotic signaling pathway in response to DNA damage (14); negative regulation of endoplasmic reticulum stress-induced intrinsic apoptotic signaling pathway (6); negative regulation of intrinsic apoptotic signaling pathway by p53 class mediator (9); negative regulation of hypoxia-induced intrinsic apoptotic signaling pathway (1); negative regulation of nitrosative stress-induced intrinsic apoptotic signaling pathway (1)
